PMC8889623-NIHMS1774555-supplement-Table S4.xlsx-LNCaP MRA-LNCaP NCOR2 DOWN
Homo sapiens, Enrichr library Rummagene signatures

Study: PMC8889623
Set type: gene sets mined from supplementary tables of open-access papers
Resource: https://rummagene.com/

Labelled down (38):
ARID3A ATF2 BCLAF1 CASP8AP2 CEBPB DLX1 E2F1 E2F7 FOXN1 GATA1 GATA4 GTF2B HMX3 HNF1B MYBL2 NFIC NFYA NHLH1 NONO NPAT ONECUT2 PIR PML POLE4 POLR2A
POU2F1 POU2F2 PROP1 SIN3A SMAD1 SNAI2 TAF7 TBP TBX5 TCF3 TFAP2C TGIF1 ZBTB7C
